# HMG-CoA synthase 2 deficiency

Organism: Drosophila melanogaster
Source: Alliance of Genome Resources disease annotations
Evidence codes: IEA electronic annotation

An amino acid metabolic disorder that is characterized clinically by episodes of decompensation (often associated with gastroenteritis or fasting) that present with vomiting, lethargy, hepatomegaly, non ketotic hypoglycemia and, in rare cases, coma and that has material basis in mutation in the HMGCS2 gene on chromosome 1p12.

Associated genes (1):
- Hmgs (HMG Coenzyme A synthase): implicated via orthology, IEA based on HMGCS2 (Hsa), Hmgcs2 (Mmu)

Identifier: DOID:0081168
Synonyms: 3-Hydroxy-3-Methylglutaryl-CoA Synthase 2 Deficiency; 3-HYDROXY-3-METHYLGLUTARYL-COA SYNTHASE DEFICIENCY; HMGCS2D; HMGCS2 Deficiency; MITOCHONDRIAL 3-HYDROXY-3-METHYLGLUTARYL-COA SYNTHASE DEFICIENCY; Mitochondrial HMG-CoA Synthase Deficiency
Parent terms: is a autosomal recessive disease; is a mitochondrial metabolism disease; is a amino acid metabolic disorder; is a hypoglycemia
